Organism: Rattus norvegicus
Source: Gene Ontology annotations
Aspect: cellular component
Evidence codes: NAS non-traceable author statement

Genes annotated directly (1):
- Lrp1 (LDL receptor related protein 1): part of, NAS PMID:18566402

GO term: low-density lipoprotein receptor complex
A plasma membrane protein complex capable of low-density lipoprotein particle receptor activity. It may also bind xenobiotic toxins and deliver them into the cell via endocytosis. While most substrates get degraded via the endosome the receptor is recycled to the plasma membrane. It may also act as a transducer of intracellular signal pathways and often acts in corporation with other cell-surface receptors.
Identifier: GO:0062136
Synonyms: LDL receptor complex; LDLR complex; low-density lipoprotein particle receptor complex
Parent terms: is a cargo receptor complex; is a plasma membrane protein complex
